# Zellweger Leukodystrophy

Organism: Homo sapiens
Source: Rat Genome Database disease ontology annotations
Evidence codes: IAGP association of genotype and phenotype

Genes annotated directly (2):
- PEX2 (peroxisomal biogenesis factor 2): IAGP from ClinVar PMID:25741868
- PEX1 (peroxisomal biogenesis factor 1): IAGP from ClinVar PMID:10447258; IAGP from ClinVar PMID:16086329; IAGP from ClinVar PMID:16141001; 5 more

Identifier: DOID:9006420
Parent terms: is a Zellweger syndrome
